# PMC3187613__F5

Organism: Homo sapiens
Source: Harmonizome dataset PFOCR Pathway Figure Associations 2024
Set type: pathway
Association: protein-pathway associations extracted from figures in published literature
Measurement: association by literature curation

Signaling pathways that regulate mammalian autophagy (Pathway Figure Optical Character Recognition, )

Genes (7):
- PTEN (phosphatase and tensin homolog)
- BAD (BCL2 associated agonist of cell death)
- RHEB (Ras homolog, mTORC1 binding)
- PDK1 (pyruvate dehydrogenase kinase 1)
- TSC1 (TSC complex subunit 1)
- UVRAG (UV radiation resistance associated)
- TSC2 (TSC complex subunit 2)

Study: PMC3187613
Link: https://pfocr.wikipathways.org/figures/PMC3187613__F5.html
